# GOBP_NEGATIVE_REGULATION_OF_UBIQUITIN_PROTEIN_TRANSFERASE_ACTIVITY

Organism: Mus musculus
Source: MSigDB 2026.2.Mm, GO biological process

negative regulation of ubiquitin-protein transferase activity

Members (6):
Dtx3l Abl1 Fbxo5 Mad2l2 Mad2l1 Usp44

Exact source: GO:0051444
